negative regulation of myeloid cell apoptotic process
Rattus norvegicus, Gene Ontology annotations

Any process that stops, prevents, or reduces the frequency, rate, or extent of a myeloid cell apoptotic process.

Identifier: GO:0033033
Synonyms: down regulation of myeloid cell apoptosis; down-regulation of myeloid cell apoptosis; downregulation of myeloid cell apoptosis
Parent terms: is a regulation of myeloid cell apoptotic process; is a negative regulation of apoptotic process
Regulates: negatively regulates myeloid cell apoptotic process
Child terms with annotated genes: negative regulation of mast cell apoptotic process (4); negative regulation of neutrophil apoptotic process (3); negative regulation of erythrocyte apoptotic process (1); negative regulation of macrophage apoptotic process (7)
Aspect: biological process
Evidence codes: IDA direct assay; IEA electronic annotation; ISO sequence orthology

Genes annotated directly (6):
- Apoh (apolipoprotein H): involved in, ISO
- Bcl2 (BCL2, apoptosis regulator): acts upstream of or within, ISO
- Clec5a (C-type lectin domain containing 5A): acts upstream of or within, ISO
- Epo (erythropoietin): acts upstream of or within, ISO
- Maea (macrophage erythroblast attacher, E3 ubiquitin ligase): involved in, IEA; ISO
- Mif (macrophage migration inhibitory factor): involved in, ISO

Shown not to apply (2):
- Hspa1a (heat shock protein family A (Hsp70) member 1A): involved in, IDA PMID:10679071
- Hspa1b (heat shock protein family A (Hsp70) member 1B): involved in, IDA PMID:10679071

Further genes annotated to more specific terms (14):
Ccl5, Ccr5, Cxcr2, Fcer1g, Fcgr2b, Ghsr, Il18, Il3, Kitlg, Mirlet7b, Nod2, Selenos, St6gal1, Stat5a
